# acyl-CoA oxidase activity

Organism: Aspergillus nidulans FGSC A4
Source: Gene Ontology annotations
Aspect: molecular function
Evidence codes: IBA biological aspect of ancestor; IEA electronic annotation

Catalysis of the reaction: a 2,3-saturated acyl-CoA + O2 = a (2E)-enoyl-CoA + H2O2.

Genes annotated directly (2):
- ANIA_06752 (acyl-CoA oxidase aoxA): enables, IBA; IEA
- ANIA_06765 (acyl-CoA oxidase aoxB): enables, IBA; IEA

Identifier: GO:0003997
Parent terms: is a oxidoreductase activity, acting on the CH-CH group of donors, oxygen as acceptor
